Nicotine
Homo sapiens, Harmonizome dataset DrugBank Drug Targets

An N-alkylpyrrolidine that consists of N-methylpyrrolidine bearing a pyridin-3-yl substituent at position 2. It has been isolated from Nicotiana tabacum. (Chemical Entities of Biological Interest Ontology, CHEBI_18723)

Link: http://www.drugbank.ca/drugs/DB00184
Set type: drug
Association: protein-drug associations by manual literature curation
Measurement: association by literature curation

Genes (31):
CHRNA4 CYP1A1 CYP19A1 CHRNA9 SLC22A1 CHRNB4 CYP3A4 CYP2A13 CHRNB3 CHRNA2 CYP2C8 MAOA CYP2C19 CYP1A2 CYP2C9 CHRNA10 CYP2E1 SLC22A4 CHRNA7 CHRNA6 SLC22A2 CHRNA3 MAOB CHRNB2 CYP2A6
CHAT SLC22A3 CYP2D6 SLC22A5 CHRNA5 CYP2B6
